# abnormality of the elbow

Organism: Homo sapiens
Source: Harmonizome dataset HPO Gene-Disease Associations
Set type: phenotype
Association: gene-phenotype associations by mapping disease genes to disease phenotypes
Measurement: association by data aggregation

An anomaly of the joint that connects the upper and the lower arm. (Human Phenotype Ontology, HP_0009811)

Genes (132):
WNT7A, CD96, BCOR, CRLF1, GLI3, TFAP2A, PSMB8, GSC, EXT2, FGFR3, FBN2, TBX15, FGFR1, SMARCA4, CCDC8, COL27A1, B3GALT6, IDUA, ECEL1, GHR, CUL7, RAF1, CYP26B1, CHST3, SRD5A3,
POR, GJB2, SMC3, SLC29A3, HSPG2, ORC4, FBN1, PCNT, EMD, BRAF, KRAS, FGF9, LIFR, TPM2, LMNA, PTPN11, SMC1A, RMRP, CDT1, PLOD2, COL6A1, COL6A2, TNXB, CREBBP, SF3B4,
PRKAR1A, RECQL4, NOTCH2, SALL4, KIF22, NPR2, MATN3, CDC6, COL2A1, ERCC1, DOK7, PYCR1, PEX1, B3GLCT, ABCD3, MAP2K1, CANT1, RAD21, SCARF2, COLEC11, SLC26A2, EVC2, SHOX, FGFR2, LARGE1,
PITX1, MMP13, SIL1, MAP2K2, CLCF1, ORC1, FLNA, RAPSN, ASXL1, EVC, ESCO2, ROR2, EXT1, HRAS, SOX11, SOS1, SMARCE1, LRP4, PLOD3, GDF5, GLE1, RNU4ATAC, HOXA11, ATR, SMARCB1,
TRPV4, XYLT1, COMP, PEX5, HDAC8, LMX1B, HUWE1, B3GAT3, ARID1A, NOG, SHOC2, NIPBL, SKI, DDR2, ARID1B, GJA1, IFITM5, FLNB, ATP7A, COL6A3, PTDSS1, EZH2, ORC6, CHRNG, GPC6,
NF1, VPS13B, OBSL1, CPT2, DES, ERCC6, WNT5A

Link: http://compbio.charite.de/hpoweb/showterm?id=HP:0009811
